Organism: Homo sapiens
Source: DISEASES (Jensen lab), knowledge channel; confidence from 1 to 5

Genes annotated directly: confidence 5, MedlinePlus (8):
- CHKB (choline kinase beta)
- CPT1B (carnitine palmitoyltransferase 1B)
- HLA-DQA1 (major histocompatibility complex, class II, DQ alpha 1)
- HLA-DQB1 (major histocompatibility complex, class II, DQ beta 1)
- HLA-DRB1 (major histocompatibility complex, class II, DR beta 1)
- P2RY11 (purinergic receptor P2Y11)
- TNF (tumor necrosis factor)
- TNFRSF1B (TNF receptor superfamily member 1B)

Term: ICD10:F51
